GO term: nucleoside triphosphate catabolic process
Species: Candida albicans SC5314
Database: Gene Ontology annotations
Description: The chemical reactions and pathways resulting in the breakdown of a nucleoside triphosphate, a compound consisting of a nucleobase linked to a deoxyribose or ribose sugar esterified with triphosphate on the sugar.
Identifier: GO:0009143
Synonyms: nucleoside triphosphate breakdown; nucleoside triphosphate catabolism; nucleoside triphosphate degradation
Parent terms: is a catabolic process; is a nucleoside triphosphate metabolic process
Aspect: biological process
Evidence codes: IEA electronic annotation

Genes annotated directly (1):
- HAM1 (nucleoside triphosphate pyrophosphohydrolase): acts upstream of or within, IEA
